# Negative Regulation of Cellular Component Organization (GO:0051129)

Organism: Homo sapiens
Source: Enrichr library GO Biological Process 2026
Set type: genes annotated to a Gene Ontology biological process
Resource: http://www.geneontology.org/

Genes (83):
ABCA7, AIDA, ANGPTL3, ANGPTL4, APOA1, APOA2, APOA4, APOC3, APOM, BMP6, CARMIL1, CARMIL2, CDC42, CH25H, CLU, CRACD, CRYAB, CTNNBIP1, DDX3X, DNAJA4, DNAJB1, DNAJB2, DNAJB6, DNAJB8, DNM2,
EP300, EPHA3, ERVFRD-1, ERVH48-1, ERVW-1, FAP, GSK3B, HDAC6, HSF1, HSPA1A, HSPA1B, HSPA2, HSPA5, HSPA8, IAPP, IFT54, IRAK3, ISL1, LAMP2, LCMT1, LGALS3, LILRB1, LRSAM1, MCTP1, MTMR2,
NOP53, NR1H4, OPRD1, PACSIN3, PEX5, PON1, PRKCZ, PRKD1, PYDC5, RAF1, RAPGEF3, RIOK3, RTEL1, RUBCN, SACS, SCAMP5, SLN, SNX33, SORL1, SOST, SPRY2, SRC, SVIP, SYT11, TERF2,
TFIP11, TMC8, TMEFF2, ULK1, VEGFA, WASHC2C, WASL, XRCC5
